GOBP_RESPONSE_TO_FATTY_ACID
Mus musculus, MSigDB 2026.2.Mm, GO biological process

response to fatty acid

Exact source: GO:0070542

Members (67):
- Aacs (acetoacetyl-CoA synthetase)
- Adipor2 (adiponectin receptor 2)
- Alad (aminolevulinate, delta-, dehydratase)
- Ass1 (argininosuccinate synthetase 1)
- Bola3 (bolA family member 3)
- Camp (cathelicidin antimicrobial peptide)
- Cat (catalase)
- Cav3 (caveolin 3)
- Ccl2 (C-C motif chemokine ligand 2)
- Ccnb1 (cyclin B1)
- Cd36 (CD36 molecule)
- Cdk4 (cyclin dependent kinase 4)
- Cldn1 (claudin 1)
- Cps1 (carbamoyl-phosphate synthetase 1)
- Cpt1a (carnitine palmitoyltransferase 1a, liver)
- Creb1 (cAMP responsive element binding protein 1)
- Dgat2 (diacylglycerol O-acyltransferase 2)
- E2f1 (E2F transcription factor 1)
- Edn1 (endothelin 1)
- Fabp1 (fatty acid binding protein 1, liver)
- Fabp3 (fatty acid binding protein 3, muscle and heart)
- Ffar1 (free fatty acid receptor 1)
- Ffar2 (free fatty acid receptor 2)
- Ffar3 (free fatty acid receptor 3)
- Foxo1 (forkhead box O1)
- Foxo3 (forkhead box O3)
- Foxp1 (forkhead box P1)
- Gipr (gastric inhibitory polypeptide receptor)
- Gldc (glycine decarboxylase)
- Hes1 (hes family bHLH transcription factor 1)
- Hmgcs2 (3-hydroxy-3-methylglutaryl-Coenzyme A synthase 2)
- Hmox1 (heme oxygenase 1)
- Id3 (inhibitor of DNA binding 3)
- Ildr1 (immunoglobulin-like domain containing receptor 1)
- Insig2 (insulin induced gene 2)
- Irs1 (insulin receptor substrate 1)
- Jund (jun D proto-oncogene, AP-1 transcription factor subunit)
- Kcnk10 (potassium channel, subfamily K, member 10)
- Kcnk2 (potassium channel, subfamily K, member 2)
- Kcnk4 (potassium channel, subfamily K, member 4)
- Ldlr (low density lipoprotein receptor)
- Lpl (lipoprotein lipase)
- Nfatc4 (nuclear factor of activated T cells, cytoplasmic, calcineurin dependent 4)
- Nr1h4 (nuclear receptor subfamily 1, group H, member 4)
- Oaz1 (ornithine decarboxylase antizyme 1)
- Or51e2 (olfactory receptor family 51 subfamily E member 2)
- Pdk3 (pyruvate dehydrogenase kinase, isoenzyme 3)
- Pdk4 (pyruvate dehydrogenase kinase, isoenzyme 4)
- Pdx1 (pancreatic and duodenal homeobox 1)
- Pid1 (phosphotyrosine interaction domain containing 1)
- Pik3ca (phosphatidylinositol-4,5-bisphosphate 3-kinase catalytic subunit alpha)
- Plcb1 (phospholipase C, beta 1)
- Ppara (peroxisome proliferator activated receptor alpha)
- Ppp5c (protein phosphatase 5, catalytic subunit)
- Scd1 (stearoyl-Coenzyme A desaturase 1)
- Scd2 (stearoyl-Coenzyme A desaturase 2)
- Slc2a2 (solute carrier family 2 (facilitated glucose transporter), member 2)
- Smarcd1 (SWI/SNF related BAF chromatin remodeling complex subunit D1)
- Sox9 (SRY (sex determining region Y)-box 9)
- Srebf1 (sterol regulatory element binding transcription factor 1)
- Tbxas1 (thromboxane A synthase 1, platelet)
- Tlr2 (toll-like receptor 2)
- Tlr4 (toll-like receptor 4)
- Ucp1 (uncoupling protein 1 (mitochondrial, proton carrier))
- Ucp2 (uncoupling protein 2 (mitochondrial, proton carrier))
- Zc3h12a (zinc finger CCCH type containing 12A)
- Zfp683 (zinc finger protein 683)
